Organism: Rattus norvegicus
Source: miEAA, GO Annotations indirect mature

microRNAs (10):
- rno-miR-132-3p
- rno-miR-144-3p
- rno-miR-21-3p
- rno-miR-21-5p
- rno-miR-212-3p
- rno-miR-216a-5p
- rno-miR-26a-5p
- rno-miR-26b-5p
- rno-miR-29a-3p
- rno-miR-351-5p

microRNA set: synapse maturation (GO:0060074)
